# Primary somatosensory area, nose, layer 6a

Organism: Mus musculus (genes given as human orthologs)
Source: Harmonizome dataset Allen Brain Atlas Adult Mouse Brain Tissue Gene Expression Profiles
Set type: tissue
Association: gene-tissue associations by differential expression of gene across tissues
Measurement: gene expression by in situ hybridization

High expression (656):
CHIT1, NEXN, METTL13, PDGFA, MMGT1, INTS7, SPIRE1, RP1L1, FAM228A, SNRPB2, SLC37A1, NDFIP2, CUZD1, NANOS2, RTN4, OOEP, LAMB3, RNF224, MYOF, RUFY4, CHST4, SPPL2C, VPS8, GPR132, SLC30A7,
SHPK, ATP1B1, BANF1, WNT10A, PRKAG1, FER1L5, XTBD1, GEMIN7, OR7C1, C11orf97, DUSP29, MRPL37, H2AJ, ZNHIT2, ADCK1, SNRNP27, SORCS1, SRR, MEAF6, ENTPD5, RMND5B, CACNB4, ZNF317, PAOX, MICAL1,
PPM1L, LENG9, ADD1, PYCR2, OTOS, PGLYRP3, TTC7A, EFHD2, STRBP, COMMD4, HDAC4, ELL2, UTP25, TNFSF15, SMAP1, FAT1, TNPO2, ZNF668, BET1L, MEF2B, ADAMTSL4, PDC, SLC24A2, RAD18, PAICS,
IL17RA, ATP2B2, ZNF382, CCL21, CEP55, RNF166, AFAP1L1, SNRPN, NPHP4, ITGB3, MERTK, THY1, FNDC4, TMEM256, YPEL3, TMEM221, LKAAEAR1, NIBAN1, YEATS4, SERTAD2, STUB1, LARP1, NETO2, PAWR, PTGS1,
HAGH, H2BC7, MEX3A, SLC25A44, WDR4, SYT12, LRRC57, GTPBP3, C12orf71, RHOBTB2, TTLL4, MYL4, GABRG2, CAB39, BEND7, CADM4, CYP1A2, VPS54, BNIP3, ACTN4, MED10, CRACR2A, CCHCR1, FGF17, FBXL3,
HS3ST2, LRRC56, BACC1, GPCPD1, CD3E, CSF3R, SDK1, CFAP276, QTMAN, ANKRD33B, CHRND, TTC9B, UTP4, NEK7, MINDY2, CACTIN, FGL1, STRA8, EPB42, CCNG1, FBXL17, CENPH, CDK6, PXMP2, CYRIB,
C10orf62, USP42, NOTCH1, KDM7A, FBXO27, HEATR5B, NPTX1, LASP1, WDFY2, CLIC5, TMEM98, SSMEM1, RCCD1, SLC39A8, TRIM71, HOXD13, TRIM45, MIXL1, ZNF652, PLAUR, ATOH8, HGFAC, ADAMTS8, KCNT2, POLH,
CASP7, CELA2A, INSIG2, DDX27, SLITRK5, ZMAT5, TMPRSS11E, FYRD1, IL11RA, TYROBP, CD47, TMEM196, CADPS2, NAGK, PCNX2, SLC10A7, HGF, LPIN3, DKC1, SEPTIN7, ZNF236, GAS2L3, LIMCH1, DISC1, GAL3ST4,
GASK1B, ALDH3A1, BPIFB2, PCSK9, FBXO43, PPFIA3, JAGN1, BUD13, PHYHIPL, ARC, ABCD2, BRSK1, VMP1, ILF2, SPACA4, EIF2B4, FGD2, SIKE1, TRPV6, GPATCH1, FAM110D, ALKBH8, GRIPAP1, SPHK2, MMADHC,
CLSPN, AGA, REEP3, SERTAD3, NEURL4, APOA4, EMC4, SGTB, KCNMB3, RIGI, RUNX3, FBXO9, POLR3A, OR10A2, TMEM88, ACOT1, C8G, PPP2R2C, E2F7, CXXC5, PAK5, BCL7C, BHLHE23, BATF2, PRDX4,
ZNF226, TRPC4AP, ST6GAL2, RAP1GDS1, ANAPC13, MYO9B, SLPI, ATRIP, OR1S1, FBXO42, PIP5K1C, VPS72, CHSY3, GRPR, LCORL, SERTAD1, RRP15, WDR91, PHF24, JAML, SCN1B, POLL, ST14, FCGR1A, ZNF395,
APCS, SLC30A4, OR5A1, LTB, ORC6, GTF2H3, TRMT61A, PIR, KCNJ3, PTPRU, SPATA31F1, KIAA1217, PPIF, ZDHHC2, BRINP3, MIA2, GGT6, SNAP25, ATP6V1D, GPBP1L1, GSC2, CCKBR, CRYGB, ZNF410, PIP4K2A,
PRKCB, ZCCHC3, DOCK3, CD3D, AKR1C3, RAB7A, RALB, ERICH6, ZNF367, LNX1, FOXRED2, KCNH7, SATB2, MESP1, C2orf68, PRPF40B, DNASE2B, PDS5B, ZKSCAN8, HSD17B14, HARBI1, RTF2, FPGT, ACOT4, LRRC38,
MGST2, TRHDE, GNG12, PABPN1L, ACP3, TSPAN5, ARL8B, TBC1D20, ZFP62, COQ9, DKKL1, JDP2, CNTD1, USP10, PDZK1IP1, SRPK1, MACROD2, PPP1R35, GJB4, NPAT, PRPF19, NECAB3, LMBRD1, CEP250, N4BP2L2,
MYLK3, APOF, B3GNT2, SLC14A2, NUDT1, CYB5A, APOA1, CLEC7A, DPPA5, RNF207, TAS2R14, UBQLN3, BRSK2, MAT2B, ANAPC16, BAG4, ATAD1, SPOCK1, CRX, FOXF1, FRAS1, THAP11, TRPM6, CCDC81, GPR21,
MBNL2, SBDS, SSUH2, UBE2D3, SPG11, ARFGAP3, YAP1, DIXDC1, NCAPG, CLSTN2, POLR2K, CHMP1A, PIK3R5, DPP8, FBXO48, UBAC1, ARHGAP25, GAPDHS, ZNF18, BMP2K, OIP5, YBX2, AP1AR, IHO1, CD79B,
APH1B, SOAT2, FANCD2OS, STIM2, EID2, MTRES1, APOM, C9orf50, NCOA3, POMK, GGN, H1-3, PSMD7, PPP1R9A, SEC63, BFAR, KLF14, PIP4K2C, CTLA4, SLC50A1, SLC35F3, LPAR3, KCTD11, MINDY4, ARHGEF25,
UNC13A, LPCAT3, PAF1, TMPRSS7, WSB2, AGER, P4HA1, TAB3, CLPS, RLN1, RSPO4, LYAR, UBE2Q1, DIRAS2, RELL1, TAF9, DAB2IP, C12orf56, TFIP11, GXYLT2, SCYL3, UNC13D, SNCB, CEP15, AGK,
CENPB, PDCD10, GCC1, ADGRA3, LACTB, LPCAT4, RNASE6, MLLT10, ANTXR1, PPP1R9B, DCBLD2, PCIF1, SERPINA6, CD8A, ADGRF3, IGF2BP2, OPN1SW, ACO1, POLR2F, HPSE, ASPSCR1, IQCC, TMEM42, KRIT1, DAXX,
TXNDC8, TVP23B, MAN2A1, RARS2, ABCA6, KLB, SACK1G, SDR42E1, ITPA, SLC1A2, GIMAP8, PDE8B, CDC25A, SERINC2, CIPC, PSPH, ATG16L1, KCNJ6, MNX1, MRPL58, CTC1, SERINC4, MAP3K5, DIS3L2, THBS4,
KATNA1, MMS19, BNIP1, LYSET, ELOC, SUGCT, KLF10, NSF, KLHL30, TMC1, HNRNPF, CREB3, IER5, ST8SIA5, TMEM160, CIT, CHMP6, PRICKLE1, CYB561A3, PLCL2, CD2BP2, GRIP2, ENY2, FHL2, ZNF777,
SPO11, HOXB3, ADGRD1, LOXL4, NQO1, UPF3B, ZNF641, DDB2, DHX16, MTPAP, EPHB6, LRRC69, CCK, STAP2, SNX12, PRKAR2B, INTS13, WDR5, KCNRG, PLXND1, GTF3C4, INPP5E, PPT1, SLC4A11, NKAP,
TLR2, IRX6, RIMS1, SLC36A1, IGSF21, SNX18, ADAM18, FRAT2, RPAP3, RMND1, RBKS, NUP54, SLC25A23, IGFALS, CAPN15, LOC101928220, EDARADD, PRPH2, GIT1, PHRF1, GDAP2, CNEP1R1, G2E3, SCAI, PPP1R3A,
LY6E, KPNA2, PRR29, TMEM255B, ACOXL, RTL1, BRD7, ZW10, KCNK2, PROKR1, CNOT7, ADGRA2, GPR35, ZNF32, ACTR1B, STARD3, GRIA3, TPK1, FUT1, LDLRAD4, TM9SF3, C1QTNF9B, RPH3AL, SERPINB4, ZBED5,
MPV17, MVD, PLEKHA2, CTRB2, GAB2, FBXO32, UCHL5, TRIQK, ZNF710, IGFBP4, YTHDC1, ACTG1, SLC10A2, SATB1, AOPEP, AMZ2, CDH9, TBX19, TMEM132A, PSRC1, TLE4, ZNF770, EEFSEC, SUMO1, ANKRD17,
WRN, ABHD12, LACTB2, HACE1, APBA2, LIPK, NAA16, DAPK2, ST6GALNAC6, SYT8, PPP1R3F, SLC12A9, PGLS, GCA, OXSM, COX15, BLNK, ZCWPW2, HSD11B1, OR51T1, ZBTB6, CDK8, QTGAL, TUSC2, HRAS,
SLC2A13, RTN1, IFIT2, GARS1, SPSB3, IPO7

Low expression (716):
FAM89B, VAV1, FABP12, ORAI1, ERAS, GZMK, OR13A1, SKIDA1, SMAD6, THUMPD1, DPYD, SMPD2, ARL14, DPAGT1, LEO1, STYXL2, HYLS1, STPG4, TRIM56, LILRB4, TTPA, CYB561D2, G3BP1, WDR31, ZBTB7B,
RASIP1, SYAP1, CMTM8, MAP3K20, PPP4C, ERICH6B, TJP3, MBOAT1, ZNF217, TRIP4, D2HGDH, SLC13A3, CD320, VWA5A, BCS1L, ABCA12, CALHM4, UPK2, NKIRAS2, CLU, CCDC47, ARRDC1, PIGN, CES4A, GJA1,
FAM124B, USP9X, FCGR2A, CAMK2D, PRKAG3, DMWD, CFAP161, SPINT2, NAA80, TMEM106C, PELO, CAPRIN2, EPYC, PAH, CSRP2, TMEM184B, EPHX1, JUN, POLK, SPINK8, CDH3, NIPBL, GPN3, BRF2, PARP10,
NDRG2, PIERCE2, C19orf38, CAPN9, MCPH1, MRAP2, C1GALT1, JUNB, ID4, BAIAP3, SLC11A2, RPS15A, SLC35B2, WNT7B, SMTNL2, RPL3L, AQP4, TRIM9, GPX7, SLC15A3, MT-ND3, STAT3, RASA1, PLEK2, CDC7,
KCND3, SLC22A12, SERPING1, SFR1, ADHFE1, ATP1B2, APOBEC3B, ABHD11, EZH1, NR4A2, CD247, SHROOM1, SNCG, EMP3, SPARC, NDN, ATP1A2, LYSMD3, ZMPSTE24, CRLF2, C2CD4C, SMTN, VIM, TMUB1, CTRC,
FHL1, ZCCHC7, REPS1, RPRD1A, OCSTAMP, MFSD2A, SERPINF1, BTG1, MTM1, HLX, ERLIN1, IL17RC, PRMT2, HEMK1, CARMIL2, ARL10, FCHSD2, MGMT, DERA, ODF4, TAF15, TNIP3, MICALL2, PKIG, ITGB5,
CHAD, GUCD1, TSN, ZBP1, PAFAH1B3, EFR3B, LAS1L, HK2, TRIM31, PRSS42P, MTSS1, CDK20, CABP4, DNLZ, OR1I1, SASS6, AHCYL2, ATP11C, STAT1, UTF1, PTTG1IP, AEBP1, SMIM3, MTNAP1, TMEM61,
ZNF566, EVA1A, CLEC14A, PPP2R5D, BET1, ICMT, GALE, CD74, AMIGO2, KIRREL2, PNMA8B, HDC, AQP7, MAPKAP1, JARID2, CHD1, CKAP2L, SLC1A7, SLC29A4, MROH7, TP63, SLC6A11, ILF3, KCTD4, PNPLA3,
C8orf74, PLA2G12A, C6orf120, CHIA, ITIH5, TAFA4, CACNB2, FZD8, TDRD1, SBNO2, BICRA, CD200, MARCHF8, ISYNA1, FBXO36, CCDC106, DECR1, YIPF7, CACNA1C, PIGT, NICN1, RSPH3, TIMP3, CDKN1A, CCDC9B,
TTC4, SLC39A12, CELA1, KCTD15, ST18, NSD2, RFX1, PPEF1, CDC42EP5, CDKN2B, CALHM2, AKNA, SLC35F4, PLA2R1, CDCA8, ST6GALNAC3, COL9A1, MS4A1, TNKS2, RPS17, UBA1, SLC5A8, NLRP3, ZNF627, WBP4,
KCNQ1, CLDN12, SFT2D2, ANKRD11, TESPA1, ODAD4, HDGF, IL31RA, KRCC1, EIF4A3, PDIA6, MOGAT1, PUF60, OR2V2, CSK, SMU1, MICB, TIFAB, CACUL1, RMDN2, INO80D, HYCC2, KCNN3, LEMD2, GSTA3,
SLAMF9, PIGG, PLXNB2, SLAIN2, CITED1, PAK2, FGFBP3, PLA2G7, RPS26, ZC2HC1B, SSBP1, SLC5A9, NPHP3, PLD2, HDAC6, C2orf42, MUM1, ELOVL3, CRELD2, UFC1, BMPR1B, IGSF3, SLC2A1, MASP2, VWA3A,
DNAJC5B, DOCK6, MAPK3, CASP16P, CSNK2A1, RPUSD4, TSPAN6, KMT2B, PPP2R1A, KLK8, HAO1, GNAI2, ERVFRD-1, HLA-DQA1, MC3R, CRIM1, ITGB3BP, LCA5L, CHORDC1, TNXB, DDX55, PCDHGA6, SCARB1, INTS8, CLN6,
FKBP11, PCBD2, DPYSL5, DPH2, NOTCH3, KPNA4, FBP2, ASB6, BBS2, ANGPTL4, ARID5B, PCSK4, CENPN, SLC25A24, NHSL1, TNFSF13B, VSIG1, IRS2, IDO1, MFNG, PALM2AKAP2, NDNF, PROP1, EXOSC3, HIGD1A,
MS4A7, WDR77, REEP5, HTR2C, RAB13, TIMP2, SARDH, LONP2, MRPS7, RPL14, GLI2, SRP19, RRH, MOB3B, GCH1, GRK4, TSC22D1, LYRM4, RBP1, UNK, SPR, COPG2, HDAC11, TNFRSF12A, GABARAP,
GADD45G, LILRA5, HADH, COL13A1, NID1, SMG1, ZNF276, SCX, HGH1, SBK3, ALDH9A1, WDR6, OR52H1, SCAMP4, VWCE, CDKN2C, RBM34, TMEM80, GPATCH11, RPTN, ARL6, AIDA, SLC26A3, APC2, FADS2,
KIAA1328, KRT81, VEGFD, ZSWIM5, KLHL34, FEM1B, HCN4, ERMAP, S100A16, BCL2L1, RBM8A, ARR3, MKRN1, NAA30, SWSAP1, IL13RA1, EFEMP2, PEA15, GABRP, UBE3A, PLPP4, FAM184A, TAS2R41, EXOC3L2, ARL6IP1,
TMBIM1, PTGES3L, ZIC5, UNC13C, TUBG2, BRD8, MRPL32, LCT, KIAA2013, RBPMS, CGNL1, RIT2, PDGFRL, ADAMTS14, DYNLT1, SLC44A4, C1QB, ZNF24, CCKAR, SLC38A4, SERPINE2, CHD7, ANO6, TMPRSS6, BEX3,
HSPE1, PJVK, LOC101928991, COLEC11, SIL1, CHAF1A, TMEM260, ANKMY2, NT5C3A, KCNE4, PADI2, RNASE4, LRRC14B, CHRM5, DPP6, PCDHB1, CDA, VPS50, SLC22A13, UBN2, LEFTY1, TMX1, RAD17, AGTRAP, CARMIL3,
ODAD1, SEC31B, RRP1B, MKI67, VSIG10, AXDND1, FAM221A, DSE, BICC1, SOX15, USP21, MAGEB1, TSPAN8, ENKUR, FKBP9, MEP1B, S100A6, P4HB, INKA1, DPEP1, IGSF6, KMT2A, UCP2, SDC4, GFAP,
LPAR6, KPRP, FOS, IZUMO3, SAMD4A, KCNE3, FRRS1, BIRC5, STYXL1, UNG, ZNF444, GLRA3, CD81, MLST8, ABAT, CCNDBP1, SAMD14, ANKRD10, LINGO4, FREY1, KCNE2, CLPX, RUSC1, ZNF329, DPYSL3,
SCRN2, LSM3, IL27RA, DPY19L4, SNX4, FRS2, ATE1, KNTC1, BIN1, RNF170, ACACB, PRKN, CDHR2, EARS2, ZNF750, TOB2, MRPS15, SETDB2, ETV6, UMODL1, NCOA4, GPR37L1, BATF3, ISL1, CMTM4,
PRRX2, SLC38A10, TCF7L1, DISP1, TMEM47, USP50, PHKA1, WNT6, PPP2R2B, RAB32, C20orf141, GET1, RAB9B, TMX3, CPED1, NAB2, MKRN2OS, TEAD1, PRXL2B, ZNG1A, EAF2, CREB3L1, SPAG1, CCDC127, SCP2,
NUDCD2, LYPD1, NNAT, PIEZO2, ANKLE1, GJB5, VPS35L, KIAA0040, SYNE1, DOK7, PLCD1, TYR, ATP1A4, YOD1, RHPN1, C1orf198, ZPR1, FSCN3, TBX22, JPT2, NFATC2, GRHL2, WNT1, TIE1, HSPB8,
PHF2, P2RY13, FPGS, TMEM14C, SLC7A6, CDKL4, RCL1, GPR22, RUNX1T1, LRP2BP, MAEL, TST, CD200R1, SLC5A2, FARS2, RAD9A, CLIC6, FOXD1, ADH7, SNED1, NDUFS3, FFAR4, PEBP4, CHPT1, TUBB3,
LRIG1, RUSF1, LRRC3C, SAT1, FBXL4, PAPPA, ASPM, PROX2, NCAPH, RANBP1, ZSCAN29, GP1BA, CGAS, NUTF2, RING1, FAP, CEP41, TSPAN10, SIX1, HAP1, CAV3, LHX4, TM9SF4, RAB3GAP2, ERI2,
TOMM40L, FGFR1, DAAM2, IQCF1, ZFP36, SPTSSB, EIF3K, STARD4, PROM2, TMEM204, ZNF799, NDST4, ADGRE5, RGR, P3H4, ARHGAP36, CUL4B, PLAAT3, GPT2, IVD, HVCN1, LOC730159, PIM2, ZNF558, SULT2B1,
TLE6, COL11A2, PGRMC1, NQO2, BLTP2, SLC7A11, GABRA6, SLC9B1, ODF2, PNKP, TXNRD2, PRR18, TAFA5, PABIR1, KNDC1, AFF4, RASGRP4, TRPM3, CACYBP, SYNE2, OR4N5, ADCY5, MCC, MFSD6L, ZCCHC12,
SLC26A8, ZBTB49, GGA2, MRPS5, ZNF778, LGR4, PKNOX1, RPL8, CCDC51, STX16, UGT2A3, CSF2RA, COLEC12, TSKS, ANTKMT, CCDC137
